GO term: fungal-type cell wall organization
Species: Saccharomyces cerevisiae S288C
Database: Gene Ontology annotations
Description: A process that is carried out at the cellular level which results in the assembly, arrangement of constituent parts, or disassembly of the fungal-type cell wall.
Identifier: GO:0031505
Parent terms: is a cell wall organization; is a fungal-type cell wall organization or biogenesis
Child terms with annotated genes: fungal-type cell wall assembly (52)
Aspect: biological process
Evidence codes: HGI high-throughput genetic interaction; IBA biological aspect of ancestor; IC inferred by curator; IDA direct assay; IEA electronic annotation; IGI genetic interaction; IMP mutant phenotype; IPI physical interaction; ISS sequence or structural similarity; NAS non-traceable author statement; TAS traceable author statement

Genes annotated directly (93):
- ACK1 (Ack1p): involved in, IMP PMID:18806213
- BGL2 (glucan 1,3-beta-glucosidase): involved in, IGI with GAS1 PMID:16986442; IEA
- BIT61 (Bit61p): involved in, IPI with TOR2 PMID:14736892
- BPH1 (Bph1p): involved in, IMP PMID:15296494
- CCW12 (Ccw12p): involved in, IMP PMID:10322008; IMP PMID:15972461; IMP PMID:21320323
- CCW14 (Ccw14p): involved in, IMP PMID:9079899
- CIS3 (Cis3p): involved in, IMP PMID:10407261; IBA; IEA
- CRH1 (transglycosylase): involved in, IGI with UTR2 PMID:18694928; IMP PMID:18694928; IBA; IEA
- CRR1 (putative glycosylase): involved in, IBA; IEA
- CSR2 (Csr2p): involved in, IGI with CHS5 PMID:10679005
- CWH43 (Cwh43p): involved in, IMP PMID:11427965; IBA
- CWP1 (Cwp1p): involved in, IDA PMID:7768807; IMP PMID:7768807; IBA
- CWP2 (Cwp2p): involved in, IMP PMID:31537451; IDA PMID:7768807; IMP PMID:7768807
- ECM33 (Ecm33p): involved in, IMP PMID:15583168; IEA
- ECM9 (Ecm9p): involved in, IMP PMID:40049413
- EMW1 (tetratricopeptide repeat-containing protein EMW1): involved in, IMP PMID:21273246
- ERI1 (Eri1p): involved in, NAS PMID:16278447
- EXG1 (glucan 1,3-beta-glucosidase): involved in, ISS PMID:9748433
- EXG2 (glucan exo-1,3-beta-glucosidase): involved in, IC PMID:7875558
- FMP45 (Fmp45p): involved in, IMP PMID:11784867; IBA
- GAA1 (GPI-anchor transamidase subunit GAA1): involved in, NAS PMID:15075373
- GAB1 (GPI-anchor transamidase subunit GAB1): involved in, NAS PMID:15075373
- GAS1 (1,3-beta-glucanosyltransferase GAS1): involved in, IGI with BGL2 PMID:16986442; IMP PMID:9515908; IBA; IEA
- GAS2 (1,3-beta-glucanosyltransferase): involved in, IBA; IEA
- GPI1 (phosphatidylinositol N-acetylglucosaminyltransferase): involved in, NAS PMID:16278447
- GPI14 (glycosylphosphatidylinositol-alpha 1,4 mannosyltransferase I): involved in, IPI with PBN1 PMID:15635094; NAS PMID:15635094; IMP PMID:16134120
- GPI15 (phosphatidylinositol N-acetylglucosaminyltransferase GPI15): involved in, NAS PMID:16278447
- GPI16 (GPI-anchor transamidase subunit GPI16): involved in, NAS PMID:15075373
- GPI17 (GPI-anchor transamidase GPI17): involved in, NAS PMID:15075373
- GPI18 (GPI-anchor transamidase GPI18): involved in, NAS PMID:17615295
- GPI19 (phosphatidylinositol N-acetylglucosaminyltransferase GPI19): involved in, NAS PMID:16278447
- GPI2 (phosphatidylinositol N-acetylglucosaminyltransferase): involved in, NAS PMID:16278447
- GPI8 (GPI-anchor transamidase): involved in, NAS PMID:15075373
- HKR1 (Hkr1p): involved in, IMP PMID:8550469; IBA
- HLR1 (Hlr1p): involved in, IGI with PKC1 PMID:11532139
- HPF1 (mannoprotein): involved in, IGI with SED1 PMID:11748726; IBA
- HRD1 (E3 ubiquitin-protein ligase HRD1): involved in, IGI with IRE1 PMID:18971375
- HSP150 (heat shock protein HSP150): involved in, IMP PMID:10407261; IBA; IEA
- IRE1 (bifunctional endoribonuclease/protein kinase IRE1): involved in, IGI with UBC7 PMID:18971375; IGI with HRD1 PMID:18971375; IMP PMID:18971375; IMP PMID:8898193; 1 more
- IRS4 (Irs4p): involved in, IGI with TAX4 PMID:15265867; IEA
- KIC1 (putative serine/threonine protein kinase KIC1): involved in, IMP PMID:12480907; IEA
- KRE1 (Kre1p): involved in, TAS PMID:9791887; IEA
- KRE6 (beta-glucan synthesis-associated protein KRE6): involved in, IMP PMID:7929594; IBA; IEA
- KRE9 (Kre9p): involved in, IMP PMID:8413233; IBA
- KTR6 (putative mannosyltransferase): involved in, IMP PMID:9090056
- KTR7 (putative mannosyltransferase): involved in, IMP PMID:9090056
- LRE1 (Lre1p): involved in, IGI with PKC1 PMID:11532139; IGI with PBS2 PMID:11532139; IGI with HOG1 PMID:11532139; IMP PMID:9090049
- LST8 (TOR complex subunit LST8): involved in, IMP PMID:12719473
- MHP1 (Mhp1p): involved in, IMP PMID:9090049
- MID2 (Mid2p): involved in, IGI with PKC1 PMID:10348843; IGI with SLG1 PMID:10348843; IGI with RHO1 PMID:10348843; IMP PMID:11014808
- MKC7 (aspartyl protease): involved in, IGI with YPS6 PMID:16087741; IGI with YPS7 PMID:16087741; IGI with YPS1 PMID:16087741; IGI with YPS3 PMID:16087741; 1 more
- MTL1 (Mtl1p): involved in, IMP PMID:10330137
- MYO3 (myosin 3): involved in, TAS PMID:10652251; IEA
- MYO5 (myosin 5): involved in, TAS PMID:10652251; IEA
- NCW2 (Ncw2p): involved in, IMP PMID:27246500
- PBN1 (Pbn1p): involved in, NAS PMID:15635094
- PGA1 (Pga1p): involved in, NAS PMID:17615295
- PHO85 (cyclin-dependent serine/threonine-protein kinase PHO85): involved in, HGI with SLT2 PMID:12077337; HGI with BCK1 PMID:12077337
- PIR1 (beta-1,3-glucan linked protein): involved in, IMP PMID:10407261; IBA; IEA
- PIR3 (beta-1,3-glucan linked protein): involved in, IMP PMID:10407261; IBA; IEA
- PIR5 (beta-1,3-glucan linked protein): involved in, IBA; IEA
- PST1 (Pst1p): involved in, IGI with ECM33 PMID:15583168; IEA
- PUN1 (Pun1p): involved in, IMP PMID:21223946; IBA
- RHO2 (Rho family GTPase RHO2): involved in, TAS PMID:9891811
- SBE2 (Sbe2p): involved in, IMP PMID:10679005; IEA
- SBE22 (Sbe22p): involved in, IMP PMID:10679005; IEA
- SED1 (Sed1p): involved in, IMP PMID:9642191; IEA; IBA
- SIM1 (putative glucosidase SIM1): involved in, IMP PMID:15972461; IBA
- SKG1 (Skg1p): involved in, IMP PMID:15645486
- SKN1 (beta-glucan synthesis-associated protein SKN1): involved in, IMP PMID:7929594; IBA; IEA
- SLG1 (Slg1p): involved in, IMP PMID:10348843
- SOD1 (superoxide dismutase SOD1): involved in, IMP PMID:20176017
- SPI1 (Spi1p): involved in, IEA; IBA
- SPS1 (putative serine/threonine protein kinase SPS1): involved in, IEA
- SPT14 (phosphatidylinositol N-acetylglucosaminyltransferase SPT14): involved in, NAS PMID:16278447
- SRL1 (Srl1p): involved in, IMP PMID:15972461
- SVP26 (Svp26p): involved in, IMP PMID:16107716
- TAX4 (Tax4p): involved in, IGI with IRS4 PMID:15265867; IEA
- TCO89 (Tco89p): involved in, IMP PMID:14736892
- TIP1 (putative lipase): involved in, IDA PMID:10216230; IBA
- TIR1 (GPI-anchored mannoprotein): involved in, IDA PMID:9363789; IBA
- TOR1 (phosphatidylinositol kinase-related protein kinase TOR1): involved in, IMP PMID:14736892
- TSC11 (TORC2 complex subunit TSC11): involved in, IGI with PKC1 PMID:15809876; IMP PMID:15809876
- TUS1 (Rho family guanine nucleotide exchange factor TUS1): involved in, IMP PMID:11839800
- UBC7 (E2 ubiquitin-conjugating protein UBC7): involved in, IGI with IRE1 PMID:18971375
- UTR2 (chitin transglycosylase UTR2): involved in, IGI with CRH1 PMID:18694928; IMP PMID:18694928; IBA; IEA
- WSC2 (Wsc2p): involved in, IMP PMID:10348843
- YPS1 (aspartyl protease): involved in, IGI with YPS6 PMID:16087741; IGI with MKC7 PMID:16087741; IGI with YPS7 PMID:16087741; IGI with YPS3 PMID:16087741; 1 more
- YPS3 (aspartyl protease): involved in, IGI with YPS6 PMID:16087741; IGI with MKC7 PMID:16087741; IGI with YPS7 PMID:16087741; IGI with YPS1 PMID:16087741; 1 more
- YPS6 (aspartyl protease): involved in, IGI with MKC7 PMID:16087741; IGI with YPS7 PMID:16087741; IGI with YPS1 PMID:16087741; IGI with YPS3 PMID:16087741; 1 more
- YPS7 (putative aspartic endopeptidase): involved in, IGI with YPS6 PMID:16087741; IGI with MKC7 PMID:16087741; IGI with YPS1 PMID:16087741; IGI with YPS3 PMID:16087741; 1 more
- ZEO1 (Zeo1p): involved in, IMP PMID:12949174
- ZRG8 (Zrg8p): involved in, IMP PMID:15972461

Genes annotated directly: involved in, IBA (43):
- BAR1 (aspartyl protease BAR1)
- CMP2 (calcineurin catalytic subunit A)
- CNA1 (calcineurin catalytic subunit A)
- DAN1 (Dan1p)
- DAN4 (Dan4p)
- FAT3 (Fat3p)
- GAS3 (putative 1,3-beta-glucanosyltransferase)
- GAS4 (1,3-beta-glucanosyltransferase)
- GAS5 (1,3-beta-glucanosyltransferase)
- INA1 (Ina1p)
- KNH1 (Knh1p)
- MSB2 (Msb2p)
- NCA3 (SUN family protein NCA3)
- PAU1 (seripauperin PAU1)
- PAU10 (seripauperin PAU10)
- PAU11 (seripauperin PAU11)
- PAU12 (seripauperin PAU12)
- PAU13 (seripauperin PAU13)
- PAU14 (seripauperin PAU14)
- PAU15 (seripauperin PAU15)
- PAU16 (seripauperin PAU16)
- PAU17 (seripauperin PAU17)
- PAU18 (seripauperin PAU18)
- PAU19 (seripauperin PAU19)
- PAU2 (seripauperin PAU2)
- PAU20 (seripauperin PAU20)
- PAU21 (seripauperin PAU21)
- PAU22 (seripauperin PAU22)
- PAU23 (seripauperin PAU23)
- PAU24 (seripauperin PAU24)
- PAU3 (seripauperin PAU3)
- PAU4 (seripauperin PAU4)
- PAU5 (seripauperin PAU5)
- PAU6 (seripauperin PAU6)
- PAU8 (seripauperin PAU8)
- PAU9 (seripauperin PAU9)
- SUN4 (putative glucosidase SUN4)
- SUR7 (Sur7p)
- TIR2 (putative GPI-anchored mannoprotein)
- TIR3 (Tir3p)
- TIR4 (Tir4p)
- UTH1 (SUN family protein UTH1)
- YNL194C (uncharacterized protein)

Complexes and other annotated entities (4):
- GPI-anchor transamidase complex: involved in, NAS PMID:15075373
- Glycosylphosphatidylinositol-mannosyltransferase II complex: involved in, NAS PMID:17615295
- Glycosylphosphatidylinositol-N-acetylglucosaminyltransferase complex: involved in, NAS PMID:16278447
- Glycosylphosphatidylinositol-mannosyltransferase I complex: involved in, NAS PMID:15635094

Further genes annotated to more specific terms (48):
SPS22 FKS1 SWM1 RRT12 ADY3 GSC2 MUM3 VPS54 RPS9A CDA1 OSW1 OSW7 PFS1 SPO77 SSP2 CHS3 YVH1 GIP1 LOH1 LDO16 LDS2 ACT1 SMK1 DTR1 RRT8
DIT1 END3 SPO73 CDA2 SHE10 SNF1 CHS5 DON1 DIT2 AMA1 QDR3 SPS2 LDS1 TEP1 SSP1 IRC18 FKS3 SPS100 SPO75 ARP2 OSW2 QDR1 RHO1
